Cell type: PDX1+ pancreatic progenitor cell, Embryonic stem cell
Species: Homo sapiens
Database: CellMarker 2.0
Papers: CD24: a novel surface marker for PDX1-positive pancreatic progenitors derived from human embryonic stem cells. Stem cells (Dayton, Ohio) 2011 (PMID 21308865)
Tissue: Embryonic stem cell
Condition: normal

Marker genes (2):
- CD24 (CD24 molecule): experiment (PMID 21308865)
- PDX1 (pancreatic and duodenal homeobox 1): experiment (PMID 21308865)
